Chondroitin sulfate dermatan sulfate metabolism
Rattus norvegicus, Reactome, Enrichment Map gene sets

Identifier: R-RNO-1793185.1
Note: members projected from human orthologs

Genes (37):
- Vcan (versican)
- Hyal3 (hyaluronidase 3)
- Gusb (glucuronidase, beta)
- Ids (iduronate 2-sulfatase)
- Hyal1 (hyaluronidase 1)
- Cspg4 (chondroitin sulfate proteoglycan 4)
- Ust (uronyl-2-sulfotransferase)
- Csgalnact1 (chondroitin sulfate N-acetylgalactosaminyltransferase 1)
- Hexb (hexosaminidase subunit beta)
- Bcan (brevican)
- Chpf (chondroitin polymerizing factor)
- Cspg5 (chondroitin sulfate proteoglycan 5)
- Dse (dermatan sulfate epimerase)
- Chst9 (carbohydrate sulfotransferase 9)
- Csgalnact2 (chondroitin sulfate N-acetylgalactosaminyltransferase 2)
- Chsy1 (chondroitin sulfate synthase 1)
- Chst11 (carbohydrate sulfotransferase 11)
- Hyal4 (hyaluronidase 4)
- Glb1 (galactosidase, beta 1)
- Glb1l2 (galactosidase, beta 1-like 2)
- Chst13 (carbohydrate sulfotransferase 13)
- Bgn (biglycan)
- Chst14 (carbohydrate sulfotransferase 14)
- Glb1l3 (galactosidase, beta 1-like 3)
- Dcn (decorin)
- Ncan (neurocan)
- Chst12 (carbohydrate sulfotransferase 12)
- Dsel (dermatan sulfate epimerase-like)
- Glb1l (galactosidase, beta 1-like)
- Chsy3 (chondroitin sulfate synthase 3)
- Chst7 (carbohydrate sulfotransferase 7)
- Arsb (arylsulfatase B)
- Chst3 (carbohydrate sulfotransferase 3)
- Chpf2 (chondroitin polymerizing factor 2)
- Hexa (hexosaminidase subunit alpha)
- Idua (alpha-L-iduronidase)
- Chst15 (carbohydrate sulfotransferase 15)
